Congenital macrodactylia
Homo sapiens, DisGeNET, all sources

UMLS: C0265552
Class: Congenital Abnormality

Score 0.3 or more (1):
PIK3CA

Score 0.1 to 0.3 (6):
- AKT1 (AKT serine/threonine kinase 1)
- TSC1 (TSC complex subunit 1)
- PTEN (phosphatase and tensin homolog)
- TSC2 (TSC complex subunit 2)
- AIP (AHR interacting HSP90 co-chaperone)
- GPR101 (G protein-coupled receptor 101)

Score below 0.1, mostly text-mined (3):
MAPT NPR2 GRIN3A
